Organism: Homo sapiens
Source: Harmonizome dataset CCLE Cell Line Gene CNV Profiles
Set type: cell line
Association: gene-cell line associations by copy number variation of gene across cell lines
Measurement: copy number variation by microarray

High copy number (20):
- ZEB1 (zinc finger E-box binding homeobox 1)
- MTG1 (mitochondrial ribosome associated GTPase 1)
- ERBB4 (erb-b2 receptor tyrosine kinase 4)
- LMCD1 (LIM and cysteine rich domains 1)
- GOLGA8T (golgin A8 family member T)
- LARGE1 (LARGE xylosyl- and glucuronyltransferase 1)
- LOC100505718
- MIR548H4 (microRNA 548h-4)
- HLA-DQB1 (major histocompatibility complex, class II, DQ beta 1)
- PRDM14 (PR/SET domain 14)
- C8orf34 (chromosome 8 open reading frame 34)
- SLCO5A1 (solute carrier organic anion transporter family member 5A1)
- SHLD2P3 (shieldin complex subunit 2 pseudogene 3)
- SULF1 (sulfatase 1)
- XKR9 (XK related 9)
- TRAM1 (translocation associated membrane protein 1)
- LACTB2 (lactamase beta 2)
- LOC286190
- NCOA2 (nuclear receptor coactivator 2)
- EYA1 (EYA transcriptional coactivator and phosphatase 1)

Low copy number (270):
NDRG3, SEPTIN7, SNORD56B, MLF1, LINC00881, PTX3, PA2G4P4, CCNL1, TIPARP, TIPARP-AS1, SSR3, SLC33A1, RAP2B, GTF2A1, ARL14, C3orf80, SCARNA7, IFT80, MIR15B, TRIM59, MIR16-2, IL12A, SMC4, B3GALNT1, OTOL1,
SPTSSB, NMD3, ATP8B4, ADAR, LEKR1, LINC00880, GPR149, LXN, GFM1, SLC66A1LP, MIR3919, KCNAB1-AS2, DHX36, PLCH1, LOC100507537, ARHGEF26, ARHGEF26-AS1, LINC02877, P2RY1, KPNA4, SLX4IP, KCNAB1-AS1, PPM1H, CLCN5, CDKN2B,
SP3, LINC00607, CHST15, CDKN2B-AS1, MISO1, SHOX2, GMPS, MFSD1, LINC00886, MIR5194, VEPH1, RARRES1, MME, CLCN3, PTPN1, MBNL1-AS1, BTG1, SH3RF3, ARHGEF35, HLA-DPB2, CRTC3, MAN2A2, FURIN, FES, HDDC3,
TICRR, WDR93, PEX11A, MESP1, PLIN1, PRC1-AS1, PRC1, LINC00928, RCCD1, UNC45A, GABARAPL3, ACAD11, NPHP3-ACAD11, SPATA41, ZNF774, TMEM14EP, CYRIB, ARPIN, MIR5094, NGRN, CIB1, TTLL13, IDH2, ARPIN-AP3S2, AP3S2,
NBEAL1, C15orf32, KIF7, RHCG, MIR9-3HG, MIR9-3, RSRC1, PAN3, TLCD4-RWDD3, ASB9P1, LOC100507217, TWIST2, TTC23, MIR3175, DNM1P46, FAM174B, GDPGP1, SEMA4B, GRSF1, SV2B, ZNF710, LINC01619, POLG, ABHD2, FANCI,
RLBP1, ST8SIA2, ERG, MESP2, BLM, ANPEP, IQGAP1, CIT, LYSMD4, MEF2A, LRRC28, IQCJ, CHD2, FTO, MOB1B, LINC01192, DTD1, CA5A, AEN, MIR1179, MIR7-2, MIR3529, KCNAB1, LINC00924, VPS33B,
SCHIP1, GAB2, RGMA, LINC00930, COMMD8, YWHAQ, LINC00052, NTRK3-AS1, MRPL46, MRPS11, DET1, ISG20, ASAP1, LETR1, NR2F2, MIR1469, SYNM, GNPTG, UNKL, UQCC4, CCDC154, TSR3, PGPEP1L, MFGE8, BAIAP3,
SOX8, RUFY3, LMF1, FBXL16, HAGHL, METRN, ANTKMT, CIAO3, CCDC78, MBNL1, C1QTNF8, SSTR5, SSTR5-AS1, ARRDC4, MIR4714, ATP10D, CLCN7, TMEM204, HAPLN3, UBE2I, PRR25, GNG13, WDR24, WFIKKN1, METTL26,
MCRIP2, SPATA8, FAM169BP, CRAMP1, TPSB2, TPSAB1, RHBDL1, PTX4, STUB1, JMJD8, NHLRC4, PIGQ, MIR662, WDR90, RHOT2, TPSD1, DECR2, NME7, ACAN, MCTP2, PRR35, GABRB1, IQCJ-SCHIP1, CHTF18, MSLN,
TELO2, NTRK3, LINC00235, MIR5587, CAPN15, MIR3176, NME4, PGAP6, LOC100134368, IFT140, MIR4475, MIR4540, PPM1L, MRPL28, MTMR7, RAB11FIP3, ARHGAP6, RAB40C, HBQ1, HBA2, HBA1, HBM, LINC00923, POLR3K, SNRNP25,
LUC7L, SLCO3A1, MIR4476, IKZF1, RPUSD1, MYZAP, ARHGDIG, PDIA2, GCOM1, HBZ, LINC01088, MPG, NPRL3, RHBDF1, RGS11, MYT1, IGF1R, FAM234A, AXIN1, ORM2

Gene list: SUPB15
disease: acute lymphoblastic leukemia (Cell Line Ontology, CLO_0009161)
